Set: hydrogen peroxide metabolic process (GO:0042743)
Species: Caenorhabditis elegans
Database: WormEnrichr library GO Biological Process GeneRIF Predicted zscore
Set type: genes predicted for the term from their co-expression with genes already linked to it

Genes (200):
ckr-2 Y119C1B.3 dmsr-1 F40F8.4 dop-1 ZC581.9 Y69A2AR.22 nas-31 R02F11.2 nhr-14 grd-10 T28H11.8 cpz-2 C26D10.6 sup-1 cah-4 unc-7 gbb-1 lin-18 nhr-45 dgk-5 pde-4 snt-4 nssp-76 olrn-1
deb-1 kcnl-1 pgp-10 tax-6 srlf-32 lim-9 Y73F4A.3 T13H5.1 K11D9.3 rpy-1 tbc-16 nlg-1 kin-29 cah-3 DH11.5 F35B12.9 nlp-8 egl-8 pdfr-1 Y51H4A.8 mec-18 gyg-1 ifc-1 pde-1 sbt-1
nlp-14 tsp-8 ace-2 xbx-5 ucr-2.1 tpa-1 kin-1 hda-4 nep-11 hlh-11 spig-10 aat-5 ncx-2 sem-4 ZC190.4 faah-1 F41B4.1 gar-2 nkb-3 pah-1 twk-17 unc-10 F17C8.9 ncs-2 flp-11
rig-3 nep-26 nlp-13 lec-3 ttr-18 qui-1 ZK470.2 unc-14 nep-21 jph-1 idpp-16 mfsd-6 cal-4 pghm-1 rpl-23A.1 madf-9 trk-1 K03A11.5 eef-1A.2 dop-5 F49E2.2 vha-5 Y43E12A.2 T09B9.3 unc-2
nhr-120 klp-4 nssp-70 pdf-1 mdl-1 flp-9 abts-3 hif-1 igeg-1 C25H3.10 H10E21.5 dlk-1 daf-5 plc-1 fbl-1 nhr-1 flp-15 unc-9 T12A7.2 F47G3.1 Y15E3A.4 gbb-2 T21B6.3 camt-1 clip-1
flp-14 kcc-2 clec-76 got-1.2 ptl-1 vha-20 clik-3 saeg-1 abf-6 unc-36 nlp-71 ilcr-1 lin-14 rgs-6 ncx-4 F21D12.3 nlp-1 idpp-14 tni-4 seb-3 C01C4.3 ccch-1 fbxa-24 rskn-2 glb-17
F46G10.2 lev-10 clec-72 T07F12.4 nlp-99 exp-2 ifp-1 unc-43 sdz-24 pitp-1 unc-103 snf-3 tig-2 arrd-14 kin-2 nlp-17 scl-3 glb-24 mrp-1 gpcp-1 unc-58 cab-1 T04F8.7 unc-13 npr-28
nrx-1 trp-2 ida-1 sipa-1 aldo-1 ifb-2 ceh-18 slo-2 tom-1 nhr-3 unc-18 unc-73 ttr-31 kvs-5 zyx-1 F32B5.7 ifc-2 sta-2 srr-4 eps-8 F09B12.3 R07E3.1 cpna-5 C15A11.7 pxl-1
